Gene list: Syncope
Species: Homo sapiens
Database: Harmonizome dataset DisGeNET Gene-Phenotype Associations
Description: Syncope refers to a generalized weakness of muscles with loss of postural tone, inability to stand upright, and loss of consciousness. Once the patient is in a horizontal position, blood flow to the brain is no longer hindered by gravitation and consciousness is regained. Unconsciousness usually lasts for seconds to minutes. Headache and drowsiness (which usually follow seizures) do not follow a syncopal attack. Syncope results from a sudden impairment of brain metabolism usually due to a reduction in cerebral blood flow. (Human Phenotype Ontology, HP_0001279)
Link: https://www.disgenet.org/browser/0/1/0/C0751534
Set type: phenotype
Association: gene-phenotype associations curated from genetic association studies
Measurement: genetic association by data aggregation from genome-wide association and other genetic association studies

Genes (118):
- ADM (adrenomedullin)
- SLC6A2 (solute carrier family 6 member 2)
- CDAN1 (codanin 1)
- PDGFB (platelet derived growth factor subunit B)
- HLA-DRB1 (major histocompatibility complex, class II, DR beta 1)
- IDE (insulin degrading enzyme)
- AKAP9 (A-kinase anchoring protein 9)
- SCN2B (sodium voltage-gated channel beta subunit 2)
- TNNC1 (troponin C1, slow skeletal and cardiac type)
- KCNJ5 (potassium inwardly rectifying channel subfamily J member 5)
- GATA4 (GATA binding protein 4)
- HTR1F (5-hydroxytryptamine receptor 1F)
- CACNB2 (calcium voltage-gated channel auxiliary subunit beta 2)
- MPL (MPL proto-oncogene, thrombopoietin receptor)
- RGS2 (regulator of G protein signaling 2)
- CACNA1C (calcium voltage-gated channel subunit alpha1 C)
- TECRL (trans-2,3-enoyl-CoA reductase like)
- P2RY11 (purinergic receptor P2Y11)
- KCNJ2 (potassium inwardly rectifying channel subfamily J member 2)
- ADORA2A (adenosine A2a receptor)
- SET (SET nuclear proto-oncogene)
- LGALS3 (galectin 3)
- KCND3 (potassium voltage-gated channel subfamily D member 3)
- SCN1B (sodium voltage-gated channel beta subunit 1)
- SCN5A (sodium voltage-gated channel alpha subunit 5)
- CPLANE1 (ciliogenesis and planar polarity effector complex subunit 1)
- ALG10B (ALG10 alpha-1,2-glucosyltransferase B)
- SUFU (SUFU negative regulator of hedgehog signaling)
- SCD (stearoyl-CoA desaturase)
- KCNE3 (potassium voltage-gated channel subfamily E regulatory subunit 3)
- MOG (myelin oligodendrocyte glycoprotein)
- SLMAP (sarcolemma associated protein)
- DBH (dopamine beta-hydroxylase)
- SCN3B (sodium voltage-gated channel beta subunit 3)
- ACTL6A (actin like 6A)
- POPDC1 (popeye domain cAMP effector 1)
- PSEN1 (presenilin 1)
- TRPM4 (transient receptor potential cation channel subfamily M member 4)
- SHBG (sex hormone binding globulin)
- CACNA2D1 (calcium voltage-gated channel auxiliary subunit alpha2delta 1)
- KCNE2 (potassium voltage-gated channel subfamily E regulatory subunit 2)
- MYH7 (myosin heavy chain 7)
- PSEN2 (presenilin 2)
- HCRT (hypocretin neuropeptide precursor)
- DMPK (DM1 protein kinase)
- KCNQ1 (potassium voltage-gated channel subfamily Q member 1)
- NF2 (NF2, moesin-ezrin-radixin like (MERLIN) tumor suppressor)
- AKAP10 (A-kinase anchoring protein 10)
- SMYD1 (SET and MYND domain containing 1)
- KIF7 (kinesin family member 7)
- CAV3 (caveolin 3)
- ACE (angiotensin I converting enzyme)
- ARIH1 (ariadne RBR E3 ubiquitin protein ligase 1)
- RANGRF (RAN guanine nucleotide release factor)
- ZNF365 (zinc finger protein 365)
- TTN (titin)
- CALM3 (calmodulin 3)
- HLA-DQB1 (major histocompatibility complex, class II, DQ beta 1)
- SCN4B (sodium voltage-gated channel beta subunit 4)
- GAL (galanin and GMAP prepropeptide)
- KCNJ8 (potassium inwardly rectifying channel subfamily J member 8)
- FA2H (fatty acid 2-hydroxylase)
- ALB (albumin)
- CIRBP (cold inducible RNA binding protein)
- GPD1L (glycerol-3-phosphate dehydrogenase 1 like)
- ANK2 (ankyrin 2)
- EDNRA (endothelin receptor type A)
- CCHCR1 (coiled-coil alpha-helical rod protein 1)
- KCNE1 (potassium voltage-gated channel subfamily E regulatory subunit 1)
- GPT (glutamic--pyruvic transaminase)
- CASQ2 (calsequestrin 2)
- HTR1A (5-hydroxytryptamine receptor 1A)
- SMARCB1 (SWI/SNF related BAF chromatin remodeling complex subunit B1)
- SLC12A3 (solute carrier family 12 member 3)
- THPO (thrombopoietin)
- TNFSF4 (TNF superfamily member 4)
- LMNA (lamin A/C)
- PKP2 (plakophilin 2)
- NOS1AP (nitric oxide synthase 1 adaptor protein)
- RNF125 (ring finger protein 125)
- KCNT1 (potassium sodium-activated channel subfamily T member 1)
- SLC6A8 (solute carrier family 6 member 8)
- TRDN (triadin)
- TNNT2 (troponin T2, cardiac type)
- CTSH (cathepsin H)
- CALM2 (calmodulin 2)
- COMT (catechol-O-methyltransferase)
- KCNH2 (potassium voltage-gated channel subfamily H member 2)
- SCN10A (sodium voltage-gated channel alpha subunit 10)
- DSC2 (desmocollin 2)
- GATA6 (GATA binding protein 6)
- RNF207 (ring finger protein 207)
- SNTA1 (syntrophin alpha 1)
- RYR2 (ryanodine receptor 2)
- JAK2 (Janus kinase 2)
- CALCR (calcitonin receptor)
- CALM1 (calmodulin 1)
- RBM20 (RNA binding motif protein 20)
- WDHD1 (WD repeat and HMG-box DNA binding protein 1)
- CALR (calreticulin)
- IL10 (interleukin 10)
- KCNE5 (potassium voltage-gated channel subfamily E regulatory subunit 5)
- GNB3 (G protein subunit beta 3)
- NR2F2 (nuclear receptor subfamily 2 group F member 2)
- HCN4 (hyperpolarization activated cyclic nucleotide gated potassium channel 4)
- SELENBP1 (selenium binding protein 1)
- KRT5 (keratin 5)
- DNAH11 (dynein axonemal heavy chain 11)
- ACTC1 (actin alpha cardiac muscle 1)
- NKX2-5 (NK2 homeobox 5)
- BMPR2 (bone morphogenetic protein receptor type 2)
- CLCNKB (chloride voltage-gated channel Kb)
- ABCC9 (ATP binding cassette subfamily C member 9)
- JUP (junction plakoglobin)
- MYBPC3 (myosin binding protein C3)
- WASF2 (WASP family member 2)
- CRELD1 (CRELD disulfide isomerase 1)
- EDN1 (endothelin 1)
